Organism: Homo sapiens
Source: Harmonizome dataset DISEASES Text-mining Gene-Disease Association Evidence Scores
Set type: disease
Association: gene-disease associations from automated text-mining of biomedical literature
Measurement: association by text-mining

Genes (112):
- MSH2 (mutS homolog 2)
- MLH1 (mutL homolog 1)
- MSH6 (mutS homolog 6)
- PMS2 (PMS1 homolog 2, mismatch repair system component)
- PMS1 (PMS1 homolog 1, mismatch repair system component)
- MSH3 (mutS homolog 3)
- MLH3 (mutL homolog 3)
- MUTYH (mutY DNA glycosylase)
- REEP5 (receptor accessory protein 5)
- BRCA2 (BRCA2 DNA repair associated)
- BRCA1 (BRCA1 DNA repair associated)
- TGFBR2 (transforming growth factor beta receptor 2)
- EXO1 (exonuclease 1)
- KRAS (KRas proto-oncogene, GTPase)
- NRAS (NRAS proto-oncogene, GTPase)
- HRAS (HRas proto-oncogene, GTPase)
- TP53 (tumor protein p53)
- LRRFIP2 (LRR binding FLII interacting protein 2)
- CASP5 (caspase 5)
- NUDT1 (nudix hydrolase 1)
- TAF1B (TATA-box binding protein associated factor, RNA polymerase I subunit B)
- MBD4 (methyl-CpG binding domain 4, DNA glycosylase)
- ASTE1 (asteroid structure-specific endonuclease 1)
- MSH5 (mutS homolog 5)
- BAX (BCL2 associated X, apoptosis regulator)
- RINT1 (RAD50 interactor 1)
- EPM2AIP1 (EPM2A interacting protein 1)
- E2F4 (E2F transcription factor 4)
- BMPR1A (bone morphogenetic protein receptor type 1A)
- LMBR1L (limb development membrane protein 1 like)
- PTEN (phosphatase and tensin homolog)
- F10 (coagulation factor X)
- ACVR2A (activin A receptor type 2A)
- APRG1 (APRG1 tumor suppressor candidate)
- CDKN2A (cyclin dependent kinase inhibitor 2A)
- APC (APC regulator of Wnt signaling pathway)
- CDH1 (cadherin 1)
- CHEK2 (checkpoint kinase 2)
- MSH4 (mutS homolog 4)
- PIK3CA (phosphatidylinositol-4,5-bisphosphate 3-kinase catalytic subunit alpha)
- SGO1 (shugoshin 1)
- PTPRH (protein tyrosine phosphatase receptor type H)
- SEC63 (SEC63 protein translocation regulator)
- KRT24 (keratin 24)
- MIR192 (microRNA 192)
- CTNNB1 (catenin beta 1)
- EPCAM (epithelial cell adhesion molecule)
- SMAD4 (SMAD family member 4)
- TARBP2 (TARBP2 subunit of RISC loading complex)
- NCOA2 (nuclear receptor coactivator 2)
- AIM2 (absent in melanoma 2)
- MMUT (methylmalonyl-CoA mutase)
- GOLGA4 (golgin A4)
- NF1 (neurofibromin 1)
- POLD1 (DNA polymerase delta 1, catalytic subunit)
- IGF2R (insulin like growth factor 2 receptor)
- KAT2A (lysine acetyltransferase 2A)
- MRE11 (MRE11 double strand break repair nuclease)
- GSTM1 (glutathione S-transferase mu 1)
- IGLV5-52 (immunoglobulin lambda variable 5-52)
- OGG1 (8-oxoguanine DNA glycosylase)
- STK11 (serine/threonine kinase 11)
- PIGP (phosphatidylinositol glycan anchor biosynthesis class P)
- PTGS2 (prostaglandin-endoperoxide synthase 2)
- SMARCD3 (SWI/SNF related BAF chromatin remodeling complex subunit D3)
- H2AZ1 (H2A.Z variant histone 1)
- HOXD1 (homeobox D1)
- ANXA10 (annexin A10)
- MIR183 (microRNA 183)
- MYCL (MYCL proto-oncogene, bHLH transcription factor)
- RAD50 (RAD50 double strand break repair protein)
- PNPT1 (polyribonucleotide nucleotidyltransferase 1)
- CRCP (CGRP receptor component)
- CLEC2A (C-type lectin domain family 2 member A)
- AXIN1 (axin 1)
- CFAP52 (cilia and flagella associated protein 52)
- HS3ST2 (heparan sulfate-glucosamine 3-sulfotransferase 2)
- FH (fumarate hydratase)
- CYLD (CYLD lysine 63 deubiquitinase)
- RAPGEF5 (Rap guanine nucleotide exchange factor 5)
- GAS2 (growth arrest specific 2)
- MUC2 (mucin 2, oligomeric mucus/gel-forming)
- KIF23 (kinesin family member 23)
- MARCKS (myristoylated alanine rich protein kinase C substrate)
- PLIN2 (perilipin 2)
- MMP7 (matrix metallopeptidase 7)
- RBCK1 (RANBP2-type and C3HC4-type zinc finger containing 1)
- FHIT (fragile histidine triad diadenosine triphosphatase)
- ITGA9 (integrin subunit alpha 9)
- CCND1 (cyclin D1)
- TFPI (tissue factor pathway inhibitor)
- GGA3 (golgi associated, gamma adaptin ear containing, ARF binding protein 3)
- GSTT4 (glutathione S-transferase theta 4)
- GSTT1 (glutathione S-transferase theta 1)
- HDAC2 (histone deacetylase 2)
- XPO5 (exportin 5)
- CXCL1 (C-X-C motif chemokine ligand 1)
- NDUFS4 (NADH:ubiquinone oxidoreductase subunit S4)
- NDUFA9 (NADH:ubiquinone oxidoreductase subunit A9)
- CFLAR (CASP8 and FADD like apoptosis regulator)
- ARID1A (AT-rich interaction domain 1A)
- UNC5C (unc-5 netrin receptor C)
- CASD1 (CAS1 domain sialic acid O acetyltransferase 1)
- EGFR (epidermal growth factor receptor)
- KRT15 (keratin 15)
- PTGER4 (prostaglandin E receptor 4)
- PLIN1 (perilipin 1)
- ABCB11 (ATP binding cassette subfamily B member 11)
- COX5A (cytochrome c oxidase subunit 5A)
- IARS1 (isoleucyl-tRNA synthetase 1)
- SMAD7 (SMAD family member 7)
- TGFBR1 (transforming growth factor beta receptor 1)

Gene list: lynch syndrome
Hereditary nonpolyposis colon cancer (HNPCC) is a cancer-predisposing condition characterized by the development of colorectal cancer (CRC), endometrial cancer, and various other cancers (such as malignant epithelial tumor of ovary, gastric, biliary tract, small bowel, and urinay tract cancer) that are frequently diagnosed at an early age. Two types of HNPCC have been reported: Muir-Torre syndrome and non-polyposis Turcot syndrome (see these terms). (Orphanet Rare Disease Ontology, Orphanet_144)
